delayed onset of meiosis II
Schizosaccharomyces pombe, PomBase single-locus phenotype annotations

A cellular process phenotype in which the second meiotic nuclear division begins later than normal.

Identifier: FYPO:0005412
Synonyms: delayed meiosis II; delayed onset of second meiotic nuclear division
Parent terms: is a abnormal meiosis

Genes whose perturbation gives this phenotype (3):
- srw1 (substrate-specific mitotic G1 APC coactivator Srw1/Ste9): srw1+ (wild_type, Knockdown, microscopy) PMID:21389117
- atg7 (activating enzyme Atg7p): atg7-m1 (partial_amino_acid_deletion, Not assayed or wild type, microscopy) PMID:26696398
- mfr1 (ubiquitin ligase Mfr1): mfr1delta (deletion, Western blot assay) PMID:21389117
